microRNA set: TAS2R18
Species: Homo sapiens
Database: miEAA, NPInter mature

microRNAs (8):
- hsa-miR-218-1-3p
- hsa-miR-296-3p
- hsa-miR-211-3p
- hsa-miR-22-3p
- hsa-miR-506-3p
- hsa-miR-328-3p
- hsa-miR-219a-5p
- hsa-miR-204-3p
